# Interanteromedial nucleus of the thalamus

Organism: Mus musculus
Source: Enrichr library Allen Brain Atlas
Set type: genes expressed above or below the brain average in a brain structure
Resource: http://www.brain-map.org/

Up-regulated or higher (300):
Adgrl3, Necab1, Maoa, Calb2, Pcbp4, Adamts16, Snca, Col9a3, Lypd6, Mrps28, Nkd1, Syn2, Rreb1, Slc24a1, Polk, Mgat5b, Zbtb1, Fryl, Gstm2, Lbx1, Inpp5a, Ints8, Gabra4, Atf5, P2ry1,
Pappa2, Inpp4b, Zfp423, Tcf7l2, Ap2m1, Axin2, Plce1, Marco, Slc1a2, Zdhhc22, Snx29, Rit2, Zic1, Pdp1, Pou3f2, Gss, Cep55, Rims3, Plekhg1, Ilk, C2ORF88, Ybey, Gusb, Retreg1, Epha1,
Gtf2ird1, Avp, Sh3kbp1, Gabra3, Nxph1, Laptm5, Anapc7, Dpyd, Oxr1, C9ORF135, Snx31, Mapk8, Amotl1, Arhgef5, Vapb, Sntb1, ACSM2A, Scarb1, Zfhx3, Cdk18, Rgs16, Ccdc136, Mthfr, Shc1, Thsd7b,
Npbwr1, Zfp580, Flnb, Atp10a, Igfbp5, Hemgn, Kcnc2, Prps2, Gjd3, Tmem236, C4ORF50, Tdrd7, Endou, Gsx1, Col12a1, Hrh3, Tnnt1, Grm4, Adra2b, Xylt2, Rbfox1, Pik3cb, Oprm1, Rcn1, Slc17a8,
Mical2, Dnaaf19, Dcdc2a, C1qb, Npb, Slc39a8, Shisal1, Gcat, Sgip1, Postn, C17ORF80, Muc15, Gsc, Tox3, C1ORF95, Fam131b, Tlcd2, Unc80, Grm7, Camk2d, Tmem8b, Tbck, Gjd4, Cep152, Kcnk4,
Itm2b, Ets1, Tmem150c, L1cam, Stxbp6, Creg1, Nrip3, Tcof1, Ctnnb1, Lrtm2, Slc13a2, Rsrc1, Ptpn4, Calb1, Bmal1, Phka2, Tmem131, Ppp1r3d, Shisa9, Tshr, Strbp, Grid2ip, Mon1b, Kcns2, Esyt2,
Gdpd2, Sh3bgrl, Sub1, Nin, Rgma, Pyy, Clasp2, Agfg1, Ramp3, Tekt5, Pik3c3, Rasl11a, Cacna1c, Itga8, Trps1, Tln2, Pmvk, Galr1, Nup210, Slitrk6, Atxn1, Cwh43, Prox1, Maob, Akr1e1,
Trpm6, Rora, Sh3d19, Mast1, Rest, Cyld, Mcub, Ildr1, Col25a1, Ppp1r16a, Gpat2, Timp3, Tph1, Cacng4, Dpysl5, Clmn, Pglyrp3, Rims2, Gbx1, Plcb4, Cacna1g, C9ORF142, Or1b1, Rph3a, Synpo2l,
Gpc1, Zcchc17, Tmem41a, Prkcd, Atf1, Adgra1, Rorb, Syt9, Tsg101, Adarb1, Erp44, C16ORF96, Samd5, Trpv2, Irag1, Llph, Srgap1, AIM1, Zfp57, Zmat4, Tspan4, Ubqlnl, Crb1, Stard6, Amigo2,
Igfbp7, Tgfb1, Ntng1, Cntnap3, Zfx, Isyna1, Plxdc2, Evl, Snupn, Suv39h2, Far2, Alk, Avpi1, Grm1, Chst10, Gbx2, Kcna4, Slc6a3, Nanos1, Ociad2, Acsl3, Pakap, Kcnip4, Prkch, Cit,
Ptp4a3, Adamts12, Lef1, Ddhd1, Tm4sf20, Stard10, Chrnb2, Pamr1, Bloc1s1, Dync1li1, Atg4a, Ptpn3, Cd3d, Tm9sf1, Ctnnd1, Rac2, Cacnb2, Dzip3, Slc29a1, Zfp804a, Fem1c, Zfp689, Tox, Ibsp, Id4,
Pcsk2, Uba2, Cyb561d1, Wdfy4, Ero1b, Gpr153, Dkk2, Srrm4, Nt5dc3, Cnn2, Snx6, Sfr1, Sox2, Slc23a2, TAS2R4, Nrxn1, Cspp1, Ankrd6, Lat, Xirp1, Scai, Nfatc1, Akap7, Rab3c, Prkg2

Down-regulated or lower (300):
Acer1 Acsm3 Adam33 Adcy3 Adra1a Adra2a Afdn Alkbh5 Ankle1 Antxrl Apob Apol8 Arl11 Arl5b Arrdc2 Asb12 Atp10b Blzf1 Bola3 C15ORF43 C1ORF35 C1ORF50 C2ORF80 C7ORF55 C8a
C8ORF58 Camp Capg Casp14 Cass4 Cby2 Ccdc73 Cd22 Cd226 Cdc26 Cdc45 Cenpq Cfl1 Chchd6 Chrne Chst15 Cib1 Clcnka Clec16a Clec5a Clip4 Cnksr1 Cntf Cox16 Crlf1
Csrp3 CST9L Cstf2t Cxcr5 CXORF56 CYP4F2 Dchs1 Def6 Dhdh Dhx38 Diaph1 Disp1 Dna2 Dnajb13 Dnajb4 Dtx2 Dtx3l Edn1 Egln2 Erich6b Erlin2 Erp27 Eya2 Fam78a Fbxw5
Fcgbp Fcrl1 Fgb Filip1l Flad1 Fndc3b Foxr2 Foxred2 Fsd2 Fut2 Ganc Garin5b Gata6 Gfra4 Gins3 Gins4 Gorab Gp9 Gpr141 Gse1 Guca2b Hapln1 Hbp1 Herpud2 Hmox1
Hoga1 Hormad2 Hspb1 Hspb6 Htr7 Hycc1 Igf2bp3 Igfbp1 Igfn1 Ighmbp2 Igsf3 Igsf6 Ikzf5 Il17f Insc Insm2 Insr Ipmk Ipo11 Irf4 Irf9 Itprid1 Kank4 Kcnc4 Kctd19
Kifc1 Klb Klhdc10 Klk5 Kpna7 Krt4 Krt76 L3mbtl4 Larp6 Larp7 Lclat1 Lefty1 Lig4 Lman1 LOC101928761 Loxl1 Lrrn4 Lrrc66 Lrrn4cl Lxn Lyrm1 Magea10 Manea Marchf10 Matn2
Mblac2 Metrnl Mex3c Mfsd8 Mlec Mme Mocos Mpp4 Mrps35 Ms4a7 Mst1r Mstn Mybl2 Naaladl1 Ndst4 Nfkbiz Nkap Nnmt Nptx1 Ntng2 Nup155 Olfm4 Omd Or2b11 Or51f2
Ovch2 Parm1 Parp16 Pawr Pcbd2 Pdzk1 Pfkfb3 Pfn4 Pgghg Phf6 Pigg Pkhd1 Pla2g4b Pofut1 Poldip2 Ppp1r14b Prcp Rax Prmt7 Pskh1 Psmb8 Psmd9 Ptgr1 Ptpra Pxk
Rab34 Rab4b Rasl12 Rassf1 Rbpj Rccd1 REN Rgs18 Rhof Ripk1 Rnase10 Rnf139 Rptn Rrm2b Rsad2 Rsf1 S100a5 Sdf2l1 Sdsl Sec24b Selenov Septin6 Serpind1 Sgo1 Sgpp1
Shroom2 SI Siah3 Sigmar1 Slc16a1 Slc19a2 Slc1a4 Slc25a46 Slc27a2 Slc28a2 Slc32a1 Slc6a15 Slc7a14 Slc7a6os Smad9 Snx17 Soat2 Spata3 Spns2 Spp2 Ssbp2 Stab2 Stard8 Steap3 Stk3
Ston1 Sv2c Syn3 Syngr4 Sytl1 Taar6 Tcf23 Tecrl Tex12 Tigd5 Tlr6 Tmem101 Tmem135 Tmem178 Tmem37 Tmem43 Tmem60 Tmem86b Tmprss6 Tnfrsf11b Tnks2 Tomm40 Tpbg Trpa1 Tsc22d2
Ttc16 Ttc9b Tubal3 Txnl4a Uba1 Ube3b Unc5a Upk3a Ush2a Vamp5 Vav2 Washc4 Wdr27 Wdr62 Wdr73 Xpot Xrn1 Ypel5 Yrdc Zbtb39 Zc3hav1 Zdhhc20 Zfand2b ZNF384 Zng1
